Pancreas_Cavard09_22genes
Homo sapiens, GeneSigDB

Table 3. List of pancreatic-related genes with altered expression

Tissue: Pancreas
Study organism: Human
Platform: Agilent_Human1Av2
Source paper: PMID 19235837, Table31

Genes (21):
SERPINA5, CEL, HNF4G, IAPP, PTF1A, SYT3, FOXA2, PGA5, CHGA, SERPING1, KLK2, GCG, CTRL, KLK8, SLC6A2, TPSAB1, SERPINA3, SERPINB1, PNLIPRP1, SERPINA1, SERPINF1
